Transcription factor: YY1 (YY1 transcription factor)
Species: Homo sapiens
Database: ChEA3 tissue library, lung
Content: genes co-expressed with the factor in samples of this tissue

Co-expressed genes (300):
SEZ6 STAG2 GJD2 EYA1 AC006509.7 RAB12 SCYL3 RPS6KA6 MATR3 PAN3 DNMT3A DPPA4 RNF152 LIN52 CD47 SLITRK4 APOOL RP11-24B13.2 MTA2 LRAT HNRNPL TOMM70 KPNB1 RCC2 GTF3C4
PKP4 KLHL23 GON4L KLHDC10 BTBD7 CCDC85C PRRT2 DHX9 NSD2 SERBP1 TET3 PATZ1 ADGRL1 RBM27 SMC4 FBXO45 RUMY4 MTA1 KIF3B KDM3B LMNB1 RP11-154D6.2 CBX5 GUSBP9 FOXK2
HNRNPA1 ZNF833P ZNF688 CSNK2A2 PRRG3 MORC2 RGP1 CAMSAP1 ZBTB20 SETD1B RAP1GAP2 TFAM KHSRP NPM1P40 PSG2 SPIN4 PARD6B PURB HNRNPA0 CDH24 NUP50 ASXL1 TCF20 TOPBP1 CDC25A
STK35 ZBED4 CMTM4 CPSF1P1 AGAP1 TBC1D14 GDPGP1 ZNF664 ADNP SINHCAFP3 ANP32A FAM124A ZBTB39 NUDT3 NUCKS1 RPS7 STRN MAP3K9 LMNB2 RPRD2 CBX2 MAML1 RBM15B MCM4 PRR11
SET FOXK1 MICAL3 FAM168A MCM2 MCM7 MDN1 SSRP1 ARHGAP11A FAM199X TCF3 RUMY3 SP1 USP7 EIF4B GPM6B RP11-177C12.1 NSD1 GPM6A AC018641.7 RUMY2 SAPCD2 CHAF1A FAM120A SETDB1
SEPHS1 C15orf62 ZNF121 USP1 HIC2 RBM8A SERTAD4 RCOR1 CERS6 PKD1P5 FUBP1 HNRNPA3 NONO RABL6 RPS8 XPO1 ATXN7L3 HDGF BEND3 CNOT6 FEN1 JADE3 KIF4A FAM168B DHX40
NEURL4 MIX23 SOX9 MLEC PRC1 SASS6 SBK1 RP11-38O23.4 JPT2 ABL2 PUM2 SYNCRIP IPO5 KIF11 RPL7A PAWR DHFR NDC1 ACVR2B BRI3BP BUB1B TTK CENPF PPP4R2 BRWD3
LARP1 ZNF285BP AGO2 RC3H2 TMPO ARHGAP35 CRAMP1 MEX3A PRR14L FAM20B MSX1 EEF2 LETM1 POU4F3 HIRA USP22 BAP1 FOXM1 KIF20A NBPF8 HSPA4 NUDT21 PEG10 CHD4 GSE1
PLK4 ZNF732 ZNF512B MAVS CNOT1 MAZ DCAF7 ILF3 UBQLN4 ENTR1 BCL9 ELOVL6 BAZ1B CDCA5 AP3B2 NUP214 MTOR TOMM20 PPP3R1 RACGAP1 KIF24 SNX27 RMND5A EEF1G CENPB
SMARCD1 CLIP1 PRRC2B TUBB2B ICE1 SF3B3 UBE2Q1 CDK2 CHD8 UNC119B UBXN7 RPS4X RRP15 PHB1P6 ZDHHC23 ZFP91 UBR5 AC255361.1 TCFL5 RPRD1A SBNO1 ZCCHC14 PPP1CC TAF4 RP11-478C6.6
CSNK2A1 KIF1B RFWD3 HNRNPUL1 BTBD7P1 RPL4 UCK2 INTS3 AC021106.1 CBX1 SMARCC1 NUP153 GCN1 DUSP9 PARP1 MDC1 PANK3 NUP133 GID8 TAF5L POGZ HOXC10 PDPR SMC1A ZMYM3
VAPB NCAPG POGK CENPE HOXD13 RRP1B ADNP2 ZC3H4 LAPTM4B SMG7 PHKA1 TPX2 PM20D2 SMC2 TATDN2 METTL16 ZBTB12 ZNF609 IMPDH2 ARFGEF2 CHD7 SUPT16H TOP3A RUMY1 SENP3
